Gene set: protein complex assembly (GO:0006461)
Species: Saccharomyces cerevisiae
Database: YeastEnrichr library GO Biological Process 2018
Set type: genes annotated to a Gene Ontology biological process

Genes (11):
CDC123, ATP20, TIM11, PUN1, SEC16, YTA12, ATP4, AFG3, ATP19, ATP18, SPC110
